Set: Lipids
Species: Homo sapiens
Database: Harmonizome dataset CTD Gene-Chemical Interactions
Description: 'Lipids' is a loosely defined term for substances of biological origin that are soluble in nonpolar solvents. They consist of saponifiable lipids, such as glycerides (fats and oils) and phospholipids, as well as nonsaponifiable lipids, principally steroids. (Chemical Entities of Biological Interest Ontology, CHEBI_18059)
Link: http://ctdbase.org/detail.go?type=chem&acc=D008055
Set type: chemical
Association: gene-chemical associations by manual literature curation
Measurement: association by literature curation

Genes (44):
ADRB2 AGT AHR APOA1 BAD BAX BCL2 CASP3 CASP9 CAT CEBPA CEBPB CES1 CHRM1 CXCL1 CYP2E1 EDN1 EGF ELOVL7 ESR1 GH1 GNB3 GSR HGF IGF1
IL10 IL1B IL6 LDLR LPL NOS2 NR1H3 NR1H4 NR1I2 NR1I3 PCNA PPARA PPARG PTGS2 RELA SIRT1 TNF USF1 VDR
